GO0042982 amyloid precursor protein metabolic process
Homo sapiens, miEAA, miRWalk GO mature

microRNAs (6):
hsa-miR-124-3p hsa-miR-615-3p hsa-miR-9-5p hsa-let-7f-5p hsa-miR-21-5p hsa-miR-92a-3p
